Organism: Rattus norvegicus
Source: Reactome, Enrichment Map gene sets
Note: members projected from human orthologs

Genes (100):
AC132020.1 Chchd1 Dap3 Eral1 Gadd45gip1 Gfm2 Kgd4 Mrpl1 Mrpl10 Mrpl11 Mrpl12 Mrpl13 Mrpl14 Mrpl15 Mrpl16 Mrpl17 Mrpl18 Mrpl19 Mrpl2 Mrpl20 Mrpl21 Mrpl22 Mrpl23 Mrpl24 Mrpl27
Mrpl28 Mrpl3 Mrpl30 Mrpl32 Mrpl33 Mrpl34 Mrpl35 Mrpl36 Mrpl37 Mrpl38 Mrpl39 Mrpl4 Mrpl40 Mrpl41 Mrpl42 Mrpl43 Mrpl44 Mrpl45 Mrpl46 Mrpl47 Mrpl48 Mrpl49 Mrpl50 Mrpl51 Mrpl54
Mrpl55 Mrpl57 Mrpl58 Mrpl9 Mrps10 Mrps11 Mrps12 Mrps14 Mrps15 Mrps16 Mrps17 Mrps18a Mrps18b Mrps18c Mrps2 Mrps21 Mrps22 Mrps23 Mrps24 Mrps25 Mrps26 Mrps27 Mrps28 Mrps30 Mrps31
Mrps33 Mrps34 Mrps35 Mrps5 Mrps6 Mrps7 Mrps9 Mrrf mt-Atp6 mt-Atp8 mt-Co1 mt-Co2 mt-Co3 mt-Cytb mt-Nd1 mt-Nd2 mt-Nd3 mt-Nd4 mt-Nd4l mt-Nd5 mt-Nd6 Mtrf1 Mtrf1l Oxa1l Ptcd3

Pathway: Mitochondrial translation termination
Identifier: R-RNO-5419276.1
